GO term: medial cortex
Species: Schizosaccharomyces pombe
Database: Gene Ontology annotations
Description: A medial cortical band overlaying the nucleus which acts as a landmark for contractile ring positioning and plays a role in cell cycle regulation.
Identifier: GO:0031097
Synonyms: medial ring
Parent terms: is a cell cortex region; part of cell division site
Child terms with annotated genes: medial cortex septin ring (9); medial cortical node (18)
Aspect: cellular component
Evidence codes: IBA biological aspect of ancestor; IDA direct assay; IEA electronic annotation

Genes annotated directly (37):
- myo1 (myosin I myo1): located in, IEA
- myo2 (myosin II heavy chain myo2): is active in, IDA (existence overlaps mitotic interphase) PMID:10769212 | located in, IEA
- adf1 (cofilin): is active in, IDA PMID:16467379
- pxl1 (paxillin-like protein Pxl1): is active in, IDA PMID:18256290; IDA (existence overlaps mitotic metaphase) PMID:18256290
- myo52 (myosin type V): is active in, IDA (existence overlaps mitotic M phase) PMID:11112691 | located in, IEA
- arp2 (ARP2/3 actin-organizing complex actin-related protein subunit Arp2): is active in, IDA (existence overlaps mitotic M phase) PMID:10588653
- etd1 (Spg1-binding protein Etd1): is active in, IDA (existence overlaps mitotic metaphase) PMID:15933715; IDA (existence overlaps mitotic anaphase) PMID:15933715
- mob1 (Sid2-Mob1 kinase complex regulatory subunit Mob1): is active in, IDA PMID:10769201
- rho1 (Rho family GTPase Rho1): is active in, IDA (existence overlaps mitotic M phase) PMID:9491802
- cdc12 (cytokinetic formin Cdc12): is active in, IDA (existence overlaps mitotic M phase) PMID:24127216 | located in, IEA
- syb1 (synaptobrevin family receptor): is active in, IDA (existence overlaps mitotic M phase) PMID:12565827
- vrp1 (verprolin): is active in, IDA (existence overlaps mitotic M phase) PMID:12939254
- end4 (clathrin adaptor End4): is active in, IDA (existence overlaps mitotic M phase) PMID:15827087
- rgf3 (RhoGEF for Rho1, Rgf3): is active in, IDA PMID:16291723
- gef3 (RhoGEF for Cdc42/Rho3/Rho4 (Gef3)): located in, IEA
- wsp1 (actin assembly factor): is active in, IDA PMID:15615784
- pal1 (protein Pal1): is active in, IDA (existence overlaps cytokinesis) PMID:15975911
- rga4 (Rho-type GTPase-activating protein Rga4): is active in, IDA (existence overlaps mitotic G2 phase) PMID:18328707; IDA (existence overlaps mitotic M phase) PMID:18328707
- cdc3 (profilin): is active in, IDA PMID:8207058
- rga8 (putatiRho-type GTPase-activating protein Rga8): is active in, IDA (existence overlaps mitotic cell cycle phase) PMID:14506270
- cam2 (myosin I light chain Cam2): is active in, IDA PMID:17202724
- for3 (formin For3): is active in, IDA (existence overlaps mitotic metaphase) PMID:11696322 | located in, IEA
- pob1 (Boi family protein): is active in, IDA (existence overlaps mitotic cytokinesis) PMID:10436025
- spn1 (septin Spn1): is active in, IDA (existence overlaps mitotic cytokinesis) PMID:14602073
- mid2 (septin ring organizing protein): is active in, IDA PMID:12668659
- hob3 (BAR adaptor protein Hob3): is active in, IDA PMID:17363901; IBA
- mid1 (anillin-related medial ring protein Mid1): is active in, IDA PMID:20870879; IDA (existence overlaps mitotic M phase) PMID:8946912
- mor2 (morphogenesis protein Mor2): is active in, IDA (existence overlaps septum digestion after cytokinesis) PMID:16096637; IDA (existence overlaps mitotic interphase) PMID:16096637
- kin1 (MARK/PAR-1 kinase Kin1): is active in, IDA PMID:20624220
- hob1 (BAR adaptor protein Hob1): is active in, IDA PMID:15615784; IBA
- gef1 (RhoGEF for Cdc42 (Gef1)): is active in, IDA PMID:12529446 | located in, IEA
- fim1 (fimbrin): is active in, IDA (existence overlaps mitotic cytokinesis) PMID:11294907
- myo51 (myosin type V): is active in, IDA (existence overlaps mitotic M phase) PMID:11112691 | located in, IEA
- rga5 (Rho-type GTPase-activating protein Rga5): is active in, IDA PMID:12519200
- myp2 (Myo3-like myosin II heavy chain myp2): is active in, IDA (existence overlaps mitotic interphase) PMID:10769212 | located in, IEA
- cdr2 (serine/threonine protein kinase Cdr2): is active in, IDA PMID:15454577
- acp2 (F-actin-capping protein beta subunit acp2): is active in, IDA (existence overlaps mitotic anaphase B) PMID:14602073; IDA (existence overlaps mitotic cytokinesis) PMID:14602073

Further genes annotated to more specific terms (18):
- arf6 (ADP-ribosylation factor-like protein Arf6)
- blt1 (ubiquitin domain-like protein Blt1)
- cdc15 (F-BAR domain protein Cdc15)
- cdc4 (myosin II light chain cdc4)
- cdr1 (serine/threonine protein kinase (NIM1 family) Cdr1/Nim1)
- dma1 (mitotic spindle checkpoint ubiquitin ligase Dma1)
- gef2 (RhoGEF Gef2)
- klp8 (kinesin-like protein Klp8)
- knk1 (AAA family ATPase)
- nod1 (protein Nod1)
- pdk1 (serine/threonine protein kinase Ppk21/Pdk1)
- rlc1 (myosin II regulatory light chain Rlc1)
- rng2 (IQ motif containing GTPase activating protein)
- sec2 (guanyl-nucleotide exchange factor Sec2)
- spn2 (septin spn2)
- spn3 (mitotic septin Spn3)
- spn4 (septin Spn4)
- wee1 (protein kinase Wee1)
